# 12947006-Table2

Organism: Homo sapiens
Source: Harmonizome dataset GeneSigDB Published Gene Signatures
Set type: PubMedID
Association: gene-PubMedID associations by PubMedID of publication reporting gene signature
Measurement: association by data aggregation

Genes (40):
ACTN1, ADD1, ARHGAP1, CAP1, CD27, CDK14, COL11A2, CTSG, DEFA3, DOK1, FAT1, FCER1G, FRZB, GLUL, H2BC12, ITGA8, LASP1, LILRB1, LITAF, LY96, MARCKS, MERTK, MFNG, MTA2, MYH9,
NPC2, PDE6G, PITX3, PPBP, RNASE6, RPS6KA4, RRAGD, S100A8, SGCE, SLC7A7, TLR1, TMSB4X, UBE2G2, VCL, VNN2

Study: PMID:12947006
Link: http://genesigdb.org/genesigdb/signaturedetail.jsp?signatureId=12947006-Table2
